Organism: Homo sapiens
Source: Harmonizome dataset Pathway Commons Protein-Protein Interactions
Set type: interacting protein
Association: protein-protein associations from low-throughput or high-throughput protein-protein interaction data
Measurement: association by data aggregation

Genes (653):
ABI1 ABR ACACA ACAP2 ACSF2 ACSL4 ACSS2 ACTA2 ACTB ACTG1 ACTN1 ADRM1 AGK AGR2 AIMP1 ALYREF ANAPC7 ANKFY1 ANPEP ANXA11 ANXA2 ANXA6 ANXA7 ANXA9 AP1B1
AP1S1 AP2A1 AP2A2 AP2B1 AP2M1 AP3B1 AP3D1 AP3M1 AP3S1 APPL2 ARAF ARAP3 ARCN1 ARF1 ARF6 ARFGEF1 ARFGEF2 ARFRP1 ARHGAP1 ARHGAP17 ARHGAP18 ARHGAP8 ARHGDIB ARHGEF1 ARHGEF10L
ARHGEF2 ARHGEF26 ARL15 ARL2 ARL5A ARL6IP1 ARL8B ARRB1 ASAH1 ATG3 ATP6V0C ATP6V1A ATP6V1B2 ATP6V1C2 ATP6V1D ATP6V1E1 ATP6V1H ATR BABAM2 BAG6 BAIAP2 BCAP31 BIN1 BLOC1S1 BLOC1S2
BLOC1S4 BNIP1 BPNT1 BZW1 BZW2 C11orf58 CAB39 CALM1 CALR CAND1 CAPG CAPZA1 CAPZA2 CAPZB CASK CASP3 CBS CCDC22 CD9 CDC23 CDC42 CDC42BPB CDC42BPG CDC42SE2 CDIPT
CDK1 CDK11A CDK5 CES2 CFL1 CHEK1 CHMP6 CHP1 CIB1 CISD2 CKAP5 CLASP2 CLCN7 CLN5 CLPB CLTA CLTC CLTCL1 COASY COG1 COG3 COG4 COG5 COG6 COPA
COPB1 COPB2 COPE COPG1 COPG2 COPS2 COPS3 COPS4 COPS5 COPS6 COPS7A COPS7B COPS8 COPZ1 CPLX1 CSE1L CSNK1D CSNK2A2 CTSA CUL2 CUL3 CUL4A CUX1 CYFIP1 DCTN2
DGKQ DIAPH1 DNAAF5 DNM1L DNM2 DOCK1 DOCK5 DOP1B DRG1 DSTN DTNBP1 DTYMK DUSP3 DYNC1H1 DYNC1I2 DYNC1LI1 DYNC1LI2 DYNLL1 DYNLRB1 ECPAS ECSIT EFHD2 EGFR EHD1 EHD4
ELMO1 ELMO3 ENO1 EPB41L2 EPB41L5 EPHB2 ERBB3 ERBIN ERGIC1 ERGIC2 ERLIN2 ESYT1 EXOC1 EXOC2 EXOC3 EXOC4 EXOC5 EXOC6 EXOC7 EXOC8 EXPH5 EZR FANCD2 FANCI FASN
FERMT1 FGD3 FGD4 FLII FLNA FLNB FLNC FNBP1L FNTB FUBP1 G6PD GADD45GIP1 GALC GAPDH GAPVD1 GBA1 GBF1 GDI1 GDI2 GLMN GM2A GNA11 GNAQ GNE GOLGA7
GOLIM4 GOLPH3 GOLPH3L GOLT1B GOPC GOSR1 GOSR2 GPA33 GPN1 GPRC5A GRTP1 GSK3B GTPBP1 HAUS1 HAUS3 HAX1 HGS HIP1 HIP1R HLA-B HMGB1 HNF4A HOOK1 HOOK2 HTT
HUWE1 ILF3 ILK IPO4 IPO5 IQGAP1 IQGAP2 IQGAP3 IRF9 IST1 ITPK1 JAK1 KHDRBS1 KIF11 KIF5B KLC1 KLC2 KLC4 KNTC1 KPNB1 LAMP1 LAMP2 LAMTOR3 LANCL1 LAP3
LASP1 LDHA LEMD3 LGALS4 LIN7C LRBA LSG1 LTN1 LYN MAD2L1 MAP1S MAP2K2 MAP2K3 MAP2K4 MAP7 MAPK1 MAPK13 MAPK14 MAPK3 MAPK8 MAPKAPK2 MCM2 MINPP1 MOB1B MON2
MOSPD2 MROH1 MSN MTOR MVB12A MVP MX1 MYH11 MYH14 MYH9 MYL12B MYL6 MYL6B MYO1B MYO1C MYO1E MYO1F MYO6 MYOF NAAA NADSYN1 NAGLU NAP1L1 NAPA NAPG
NCAPG NCKAP1 NCSTN NEDD1 NEDD4 NEK6 NEK9 NEU1 NF1 NF2 NIBAN2 NKIRAS2 NPM1 NRAS NSF NTPCR NUDC OLA1 OSBP OSBPL11 OSBPL3 OSBPL8 OXSR1 PACSIN2 PAICS
PCBP1 PCNA PCTP PCYOX1 PDCD4 PDCD6 PDIA3 PDS5A PDS5B PDXK PDZD8 PFKFB2 PFKL PFKM PFKP PGAM5 PHGDH PHLDA2 PHLDA3 PICK1 PIK3R1 PIK3R4 PIP4K2C PITPNA PITPNM1
PKM PLA2G4A PLCD3 PLEK2 PLEKHA1 PLEKHF2 PLIN3 PLS1 PMF1 PPIA PPIB PPM1B PPP1CA PPP2R1A PPP2R1B PPP2R2A PPT1 PRDX1 PRKAA1 PRKAB1 PRKAG1 PRKAR2A PRKCA PRKDC PRPS2
PSAP PSEN1 PTER PTK2 PTK2B PTP4A1 PTPN1 PTPN6 PTPN9 PYGB RAB10 RAB11A RAB11B RAB13 RAB18 RAB1A RAB1B RAB20 RAB21 RAB25 RAB2A RAB35 RAB3GAP2 RAB43 RAB5A
RAB5B RAB5C RAB7A RAB8A RAB9A RABL2A RAC1 RAC2 RACK1 RALA RALB RAN RANBP1 RANGAP1 RAP1A RAP1GDS1 RAP2B RB1 RBX1 RCC2 REPS1 RHEB RHOA RHOF RHOG
RHOT1 RHOT2 RIC8A RIN1 RINT1 RMND1 ROCK1 RPS6KA1 RPS6KA3 RPS6KA4 RPS6KA5 RRAS RRAS2 RSU1 RUFY1 SACM1L SCAMP1 SCAMP2 SCAMP3 SCAMP4 SCARB2 SCFD2 SCP2 SCYL1 SDF4
SEC22B SEC23A SEC31A SEC61A1 SEC61B SEC61G SEL1L SELENBP1 SEPTIN10 SEPTIN11 SEPTIN2 SEPTIN7 SEPTIN8 SEPTIN9 SERBP1 SERPINB1 SERPINB6 SET SFT2D2 SGK3 SGTA SH2D3A SH3BP1 SH3GL2 SH3GLB1
SH3GLB2 SHD SIGMAR1 SKP1 SLC30A9 SMAD2 SMAD4 SMC1A SMC3 SMC4 SMG1 SNAP23 SNAP29 SNAPIN SNF8 SNTB2 SNX1 SNX12 SNX13 SNX14 SNX15 SNX17 SNX2 SNX27 SNX3
SNX4 SNX5 SNX6 SNX7 SNX8 SNX9 SPC25 SPTAN1 SPTBN1 SRP14 SRP68 SRP72 ST13P4 STAM STARD10 STARD7 STAT1 STAT3 STAT5A STAT5B STAT6 STEAP3 STK38 STK39 STOML2
STRN3 STX12 STX17 STX18 STX3 STX4 STX5 STX7 STXBP2 STXBP3 SUPT16H SYK SYNJ2BP TAF1 TAGLN2 TALDO1 TAOK1 TAOK3 TAP1 TAP2 TBC1D1 TBC1D10B TBC1D15 TBC1D17 TBC1D4
TBC1D9B TELO2 TGFBRAP1 TJP2 TKFC TLN1 TM9SF1 TMED1 TMPO TNFAIP8 TNK1 TNPO1 TP53I3 TPM3 TPT1 TRAPPC3 TRAPPC4 TRAPPC5 TRIM28 TSC1 TSG101 TTC19 TTC39B TTI1 TUBGCP2
TXLNA UBA1 UBC UBE2O UBQLN1 UBXN1 UNC45A UNC93B1 URGCP USE1 USO1 USP9X VAC14 VAMP3 VAPA VAPB VASP VPS11 VPS16 VPS18 VPS25 VPS26A VPS28 VPS29 VPS33A
VPS33B VPS35 VPS36 VPS37B VPS39 VPS45 VPS51 VPS52 VRK1 VSNL1 VTA1 WASH2P WASHC4 WASHC5 WDFY1 WDFY3 WDR11 WLS XPO1 XPO4 XPO5 XPO7 XPOT YIF1A YKT6
ZFPL1 ZW10 ZWILCH

Gene set: FIG4
FIG4 phosphoinositide 5-phosphatase. The protein encoded by this gene belongs to the SAC domain-containing protein gene family. The SAC domain, approximately 400 amino acids in length and consisting of seven conserved motifs, has been shown to possess phosphoinositide phosphatase activity. The yeast homolog, Sac1p, is involved in the regulation of various phosphoinositides, and affects diverse cellular functions such as actin cytoskeleton organization, Golgi function, and maintenance of vacuole morphology. Membrane-bound phosphoinositides function as signaling molecules and play a key role in vesicle trafficking in eukaryotic cells. Mutations in this gene have been associated with Charcot-Marie-Tooth disease, type 4J. [provided by RefSeq, Jul 2008] (NCBI Entrez Gene Database, 9896)
Link: http://www.ncbi.nlm.nih.gov/gene/9896
